PMC8168470-Table 5.xlsx-Casp-4 GSDMD up-GSE50096-spleen2w
Homo sapiens, Enrichr library Rummagene signatures

Study: PMC8168470, GSE50096
Set type: gene sets mined from supplementary tables of open-access papers
Resource: https://rummagene.com/

Labelled up (10):
- GSTO1 (glutathione S-transferase omega 1)
- CAPG (capping actin protein, gelsolin like)
- LYN (LYN proto-oncogene, Src family tyrosine kinase)
- ANXA4 (annexin A4)
- GALM (galactose mutarotase)
- FGL2 (fibrinogen like 2)
- EEA1 (early endosome antigen 1)
- CSF1 (colony stimulating factor 1)
- ECM1 (extracellular matrix protein 1)
- NRP1 (neuropilin 1)
